Eosinophilic liver infiltration
Homo sapiens, Human Phenotype Ontology gene annotations

Cellular infiltration of the liver parenchyma with a preponderance of eosinophils.

Identifier: HP:0032021
Parent terms: is a Abnormal liver parenchyma morphology; is a Gastrointestinal eosinophilia

Genes with this phenotype in their diseases (1):
- JAK1 (Janus kinase 1): autoinflammation, immune dysregulation, and eosinophilia (OMIM:618999)
